# negative regulation of elastin catabolic process

Organism: Homo sapiens
Source: Gene Ontology annotations
Aspect: biological process
Evidence codes: IMP mutant phenotype

Any process that decreases the rate, frequency or extent of elastin catabolism, the chemical reactions and pathways resulting in the breakdown of elastin.

Genes annotated directly (1):
- CST3 (cystatin C): involved in, IMP PMID:10545518

Identifier: GO:0060311
Synonyms: down-regulation of elastin catabolic process; negative regulation of elastin breakdown; negative regulation of elastin catabolism; negative regulation of elastin degradation
Parent terms: is a negative regulation of protein catabolic process; is a regulation of elastin catabolic process; is a negative regulation of glycoprotein metabolic process
Regulates: negatively regulates elastin catabolic process
